Organism: Macaca mulatta
Source: Gene Ontology annotations
Aspect: biological process
Evidence codes: IBA biological aspect of ancestor; IEA electronic annotation; ISS sequence or structural similarity

Genes annotated directly (6):
- TGFB2 (transforming growth factor beta 2): involved in, ISS; IEA
- PLCG2 (phospholipase C gamma 2): involved in, IBA; IEA
- PLCG1 (phospholipase C gamma 1): involved in, IBA; IEA
- PPM1F (protein phosphatase, Mg2+/Mn2+ dependent 1F): involved in, ISS
- SOX9 (SRY-box transcription factor 9): involved in, IEA; ISS
- CTSH (cathepsin H): involved in, IEA; ISS

Genes annotated directly: involved in, IEA (19):
BMPR2, CAPN7, CLASP1, CLASP2, DOCK5, ENPP2, FGF10, GLIPR2, HDAC6, HIF1A, IFNG, PFN1, PRKCE, RAB11A, RAB25, RREB1, RTN4, SRC, VIL1

Further genes annotated to more specific terms (8):
HBEGF, MMP9, FGF7, ARF6, ADAM9, MAPRE2, MTOR, EPB41L4B

GO term: positive regulation of epithelial cell migration
Any process that activates or increases the frequency, rate or extent of epithelial cell migration.
Identifier: GO:0010634
Parent terms: is a regulation of epithelial cell migration; is a positive regulation of cell migration
Regulates: positively regulates epithelial cell migration
Child terms with annotated genes: positive regulation of keratinocyte migration (9)
